# positive regulation of response to endoplasmic reticulum stress

Organism: Canis lupus familiaris
Source: Gene Ontology annotations
Aspect: biological process
Evidence codes: IEA electronic annotation

Any process that activates or increases the frequency, rate or extent of response to endoplasmic reticulum stress.

Genes annotated directly (1):
- SHISA5 (shisa family member 5): involved in, IEA

Further genes annotated to more specific terms (19):
AGR2, ATF6, BAG6, BCAP31, CAV1, DDIT3, ERN1, HERPUD1, NCK1, NCK2, RNF183, RNFT1, RNFT2, SGTA, STUB1, TMEM259, TMEM33, TMX1, USP13

Identifier: GO:1905898
Synonyms: positive regulation of cellular response to endoplasmic reticulum stress; positive regulation of ER stress response; positive regulation of response to ER stress; up regulation of cellular response to endoplasmic reticulum stress; up regulation of ER stress response; up regulation of response to endoplasmic reticulum stress
Parent terms: is a positive regulation of cellular process; is a positive regulation of response to stimulus; is a regulation of response to endoplasmic reticulum stress
Regulates: positively regulates response to endoplasmic reticulum stress
Child terms with annotated genes: positive regulation of endoplasmic reticulum unfolded protein response (5); positive regulation of endoplasmic reticulum stress-induced intrinsic apoptotic signaling pathway (4); positive regulation of ERAD pathway (11)
